Zrsr1 (zinc finger (CCCH type), RNA binding motif and serine/arginine rich 2, pseudogene 1)
Mus musculus, TFLink, small- and large-scale evidence

Targets (9):
- Ucp2 (uncoupling protein 2 (mitochondrial, proton carrier))
- Ets1 (Ets proto-oncogene 1, transcription factor)
- Dhfr (dihydrofolate reductase)
- Pcyt1a (phosphate cytidylyltransferase 1, choline, alpha isoform)
- Id3 (inhibitor of DNA binding 3)
- Alox8 (arachidonate 8-lipoxygenase)
- Mgp (matrix Gla protein)
- B4galnt1 (beta-1,4-N-acetyl-galactosaminyl transferase 1)
- Col2a1 (collagen, type II, alpha 1)
